Gene list: G protein-coupled peptide receptor activity
Species: Homo sapiens
Database: Harmonizome dataset GO Molecular Function Annotations 2025
Link: http://amigo.geneontology.org/amigo/term/GO:0008528
Set type: molecular function
Association: gene-molecular function associations from curated gene annotations
Measurement: association by literature curation

Genes (81):
- SORCS3 (sortilin related VPS10 domain containing receptor 3)
- CYSLTR1 (cysteinyl leukotriene receptor 1)
- BRS3 (bombesin receptor subtype 3)
- VIPR2 (vasoactive intestinal peptide receptor 2)
- S1PR2 (sphingosine-1-phosphate receptor 2)
- GLP1R (glucagon like peptide 1 receptor)
- HCRTR1 (hypocretin receptor 1)
- RXFP3 (relaxin family peptide receptor 3)
- OPRK1 (opioid receptor kappa 1)
- KISS1R (KISS1 receptor)
- PTH1R (parathyroid hormone 1 receptor)
- RXFP1 (relaxin family peptide receptor 1)
- VIPR1 (vasoactive intestinal peptide receptor 1)
- GPR37L1 (G protein-coupled receptor 37 like 1)
- EDNRB (endothelin receptor type B)
- PTH2R (parathyroid hormone 2 receptor)
- MC1R (melanocortin 1 receptor)
- LHCGR (luteinizing hormone/choriogonadotropin receptor)
- GPR171 (G protein-coupled receptor 171)
- GALR1 (galanin receptor 1)
- NPR1 (natriuretic peptide receptor 1)
- MC3R (melanocortin 3 receptor)
- TSHR (thyroid stimulating hormone receptor)
- EDNRA (endothelin receptor type A)
- CD200R1 (CD200 receptor 1)
- OPRL1 (opioid related nociceptin receptor 1)
- GPR83 (G protein-coupled receptor 83)
- APLNR (apelin receptor)
- INPP5K (inositol polyphosphate-5-phosphatase K)
- CYSLTR2 (cysteinyl leukotriene receptor 2)
- RXFP4 (relaxin family peptide/INSL5 receptor 4)
- FPR1 (formyl peptide receptor 1)
- AVPR1A (arginine vasopressin receptor 1A)
- BDKRB2 (bradykinin receptor B2)
- MC2R (melanocortin 2 receptor)
- GPR32 (G protein-coupled receptor 32)
- GPR37 (G protein-coupled receptor 37)
- MC4R (melanocortin 4 receptor)
- FPR2 (formyl peptide receptor 2)
- GHRHR (growth hormone releasing hormone receptor)
- AVPR1B (arginine vasopressin receptor 1B)
- NLRP6 (NLR family pyrin domain containing 6)
- CCKAR (cholecystokinin A receptor)
- ADCYAP1R1 (ADCYAP receptor type I)
- CX3CR1 (C-X3-C motif chemokine receptor 1)
- MCHR2 (melanin concentrating hormone receptor 2)
- GIPR (gastric inhibitory polypeptide receptor)
- NPFFR1 (neuropeptide FF receptor 1)
- RXFP2 (relaxin family peptide receptor 2)
- MLNR (motilin receptor)
- MCHR1 (melanin concentrating hormone receptor 1)
- CALCR (calcitonin receptor)
- CCKBR (cholecystokinin B receptor)
- NMBR (neuromedin B receptor)
- SCTR (secretin receptor)
- LTB4R (leukotriene B4 receptor)
- CRHR2 (corticotropin releasing hormone receptor 2)
- MC5R (melanocortin 5 receptor)
- OPRD1 (opioid receptor delta 1)
- NMUR2 (neuromedin U receptor 2)
- BDKRB1 (bradykinin receptor B1)
- AVPR2 (arginine vasopressin receptor 2)
- NMUR1 (neuromedin U receptor 1)
- PMPCB (peptidase, mitochondrial processing subunit beta)
- NPFFR2 (neuropeptide FF receptor 2)
- GCGR (glucagon receptor)
- GPR84 (G protein-coupled receptor 84)
- GRPR (gastrin releasing peptide receptor)
- FSHR (follicle stimulating hormone receptor)
- NPRL3 (NPR3 like, GATOR1 complex subunit)
- NPY1R (neuropeptide Y receptor Y1)
- CRHR1 (corticotropin releasing hormone receptor 1)
- UTS2R (urotensin 2 receptor)
- GLP2R (glucagon like peptide 2 receptor)
- LTB4R2 (leukotriene B4 receptor 2)
- SORCS1 (sortilin related VPS10 domain containing receptor 1)
- FPR3 (formyl peptide receptor 3)
- OXTR (oxytocin receptor)
- NPSR1 (neuropeptide S receptor 1)
- SORCS2 (sortilin related VPS10 domain containing receptor 2)
- PRLHR (prolactin releasing hormone receptor)
